microRNA set: Ankfy1
Species: Mus musculus
Database: miEAA, miRTarBase mature

microRNAs (7):
mmu-miR-3473d, mmu-miR-329-3p, mmu-miR-544-5p, mmu-miR-674-5p, mmu-miR-717, mmu-miR-3097-3p, mmu-miR-362-3p
